Meniere's disease
Homo sapiens, Rat Genome Database disease ontology annotations

A vestibular disease characterized by vertigo, low-pitched tinnitus and hearing loss.

Identifier: DOID:9849
Synonyms: auditory vertigo; auditory vertigos; Aural Vertigo; Meniere's Syndrome; Meniere disease; Menieres Disease
Parent terms: is a endolymphatic hydrops
Evidence codes: IAGP association of genotype and phenotype; IEP expression pattern

Genes annotated directly (33):
- MYO6 (myosin VI): IAGP from ClinVar; IAGP from ClinVar PMID:24033266; IAGP from ClinVar PMID:28492532
- MANBA (mannosidase beta): IAGP from ClinVar PMID:18980795; IAGP from ClinVar PMID:28492532
- DTNA (dystrobrevin alpha): IAGP from ClinVar PMID:25305078
- HSPA1A (heat shock protein family A (Hsp70) member 1A): susceptibility, IAGP PMID:19241595
- LRP4 (LDL receptor related protein 4): IAGP from ClinVar; IAGP from ClinVar PMID:25741868
- ACAN (aggrecan): IAGP from ClinVar; IAGP from ClinVar PMID:25419514
- PTPN22 (protein tyrosine phosphatase non-receptor type 22): IAGP PMID:19780033
- TNFRSF1B (TNF receptor superfamily member 1B): IAGP from ClinVar PMID:30311386
- TRIOBP (TRIO and F-actin binding protein): IAGP from ClinVar; IAGP from ClinVar PMID:35802133
- MTHFR (methylenetetrahydrofolate reductase): susceptibility, IAGP PMID:23484733
- SHROOM2 (shroom family member 2): IAGP from ClinVar PMID:25741868
- ADGRV1 (adhesion G protein-coupled receptor V1): IAGP from ClinVar PMID:24033266
- ARHGEF28 (Rho guanine nucleotide exchange factor 28): IAGP from ClinVar; IAGP from ClinVar PMID:25741868
- EPHA2 (EPH receptor A2): IAGP from ClinVar; IAGP from ClinVar PMID:28492532
- CDH23 (cadherin related 23): IAGP from ClinVar PMID:25741868
- ANK2 (ankyrin 2): IAGP from ClinVar; IAGP from ClinVar PMID:25741868; IAGP from ClinVar PMID:28492532
- TIMCC (TIM double twin CX3C motif chaperone): IAGP from ClinVar PMID:25305078
- TLR9 (toll like receptor 9): IAGP from ClinVar PMID:30311386
- MYH3 (myosin heavy chain 3): IAGP from ClinVar PMID:16642020; IAGP from ClinVar PMID:25741868
- HLA-B (major histocompatibility complex, class I, B): IAGP PMID:12542204
- OTOP2 (otopetrin 2): IAGP from ClinVar PMID:30311386
- MYO7A (myosin VIIA): IAGP from ClinVar PMID:15606003; IAGP from ClinVar PMID:20146813; IAGP from ClinVar PMID:24033266; 1 more
- AQP4 (aquaporin 4): IEP PMID:20461409 | susceptibility, IAGP PMID:21063116
- COL11A1 (collagen type XI alpha 1 chain): IAGP from ClinVar PMID:25741868; IAGP from ClinVar PMID:28492532
- USH1C (USH1 protein network component harmonin): IAGP from ClinVar PMID:12136232
- COL4A4 (collagen type IV alpha 4 chain): IAGP from ClinVar PMID:12028435; IAGP from ClinVar PMID:17576681; IAGP from ClinVar PMID:25741868
- FAS (Fas cell surface death receptor): IAGP from ClinVar PMID:25741868
- LRBA (LPS responsive beige-like anchor protein): IAGP from ClinVar; IAGP from ClinVar PMID:28492532
- LYST (lysosomal trafficking regulator): IAGP from ClinVar; IAGP from ClinVar PMID:25741868
- MYH14 (myosin heavy chain 14): IAGP from ClinVar PMID:24033266; IAGP from ClinVar PMID:28492532
- HLA-DRB1 (major histocompatibility complex, class II, DR beta 1): susceptibility, IAGP PMID:12542204
- CPAP (centrosome assembly and centriole elongation protein): IAGP from ClinVar; IAGP from ClinVar PMID:25741868; IAGP from ClinVar PMID:28492532
- OTOGL (otogelin like): IAGP from ClinVar; IAGP from ClinVar PMID:25741868

Genes annotated directly: IAGP from ClinVar (18):
AGL, CACNA1D, CAD, CLEC16A, EPS8L2, FSCN2, FTO, KIF1B, MPDZ, MYBBP1A, MYO1C, PTPN13, RABL6, SPAG17, SYNJ2, TENM3, THADA, TNC
